# DNA-templated transcription elongation

Organism: Macaca mulatta
Source: Gene Ontology annotations
Aspect: biological process
Evidence codes: IBA biological aspect of ancestor; IEA electronic annotation

The extension of an RNA molecule after transcription initiation and promoter clearance at a DNA-dependent RNA polymerase promoter by the addition of ribonucleotides catalyzed by an RNA polymerase.

Genes annotated directly (2):
- SUPT5H (SPT5 homolog, DSIF elongation factor subunit): involved in, IEA
- ELL3 (elongation factor for RNA polymerase II 3): involved in, IEA

Genes annotated directly: involved in, IBA (6):
AFF1 AFF2 AFF3 AFF4 POLR2B POLR3B

Further genes annotated to more specific terms (59):
- ASF1A (anti-silencing function 1A histone chaperone)
- ASF1B (anti-silencing function 1B histone chaperone)
- BRD2 (bromodomain containing 2)
- BRD3 (bromodomain containing 3)
- CDC73 (cell division cycle 73)
- CDK9 (cyclin dependent kinase 9)
- CTR9 (CTR9 homolog, Paf1/RNA polymerase II complex component)
- EAF1 (ELL associated factor 1)
- EAF2 (ELL associated factor 2)
- ELL (elongation factor for RNA polymerase II)
- ELL2 (elongation factor for RNA polymerase II 2)
- ELOA (elongin A)
- ELOB (elongin B)
- ELOF1 (elongation factor 1)
- ENY2 (ENY2 transcription and export complex 2 subunit)
- EPOP (elongin BC and polycomb repressive complex 2 associated protein)
- F6XRN0
- GLYR1 (glyoxylate reductase 1 homolog)
- GTF2F2 (general transcription factor IIF subunit 2)
- HIRA (histone cell cycle regulator)
- IWS1 (interacts with SUPT6H, CTD assembly factor 1)
- LEO1 (RNA polymerase-associated protein LEO1)
- LOC106994494 (elongin-A3-like)
- MYZAP (myocardial zonula adherens protein)
- PAF1 (PAF1 homolog, Paf1/RNA polymerase II complex component)
- PCID2 (PCI domain containing 2)
- POLR1A (RNA polymerase I subunit A)
- POLR1B (RNA polymerase I subunit B)
- POLR1C (RNA polymerase I and III subunit C)
- POLR1E (RNA polymerase I subunit E)
- POLR1F (RNA polymerase I subunit F)
- POLR1G (RNA polymerase I subunit G)
- POLR1H (RNA polymerase I subunit H)
- POLR2C (RNA polymerase II subunit C)
- POLR2D (RNA polymerase II subunit D)
- POLR2E (RNA polymerase II, I and III subunit E)
- POLR2F (RNA polymerase II, I and III subunit F)
- POLR2G (RNA polymerase II subunit G)
- POLR2H (RNA polymerase II, I and III subunit H)
- POLR2I (RNA polymerase II subunit I)
- POLR2J (RNA polymerase II subunit J)
- POLR2M (RNA polymerase II subunit M)
- RAD54L2 (RAD54 like 2)
- RTF1 (RTF1 homolog, Paf1/RNA polymerase II complex component)
- SART3 (spliceosome associated factor 3, U4/U6 recycling protein)
- SETD2 (SET domain containing 2, histone lysine methyltransferase)
- SKIC8 (SKI8 subunit of superkiller complex)
- SSRP1 (structure specific recognition protein 1)
- SUPT16H (SPT16 homolog, facilitates chromatin remodeling subunit)
- SUPT4H1 (SPT4 homolog, DSIF elongation factor subunit)
- SUPT6H (SPT6 homolog, histone chaperone and transcription elongation factor)
- TCEA1 (transcription elongation factor A1)
- TCEA2 (transcription elongation factor A2)
- TCEA3 (transcription elongation factor A3)
- TCEANC (transcription elongation factor A N-terminal and central domain containing)
- TCEANC2 (transcription elongation factor A N-terminal and central domain containing 2)
- TEFM (transcription elongation factor, mitochondrial)
- USP15 (ubiquitin specific peptidase 15)
- ZMYND11 (zinc finger MYND-type containing 11)

Identifier: GO:0006354
Synonyms: DNA-dependent transcription, elongation; DNA-templated transcription, elongation; transcription elongation, DNA-dependent; transcriptional elongation, DNA-dependent
Parent terms: is a RNA biosynthetic process; part of DNA-templated transcription
Child terms with annotated genes: maintenance of transcriptional fidelity during transcription elongation (1); transcription elongation by RNA polymerase I (10); transcription elongation by RNA polymerase II (54); transcription elongation by mitochondrial RNA polymerase (1)
